vagus nerve morphogenesis
Homo sapiens, Gene Ontology annotations

The process in which the anatomical structure of the vagus nerve is generated and organized. This nerve is primarily sensory but also has visceromotor components. It originates in the brain stem and controls many autonomic functions of the heart, lungs, stomach, pharynx, larynx, trachea, esophagus and other gastrointestinal tract components. It controls some motor functions such as speech. The sensory branches mediate sensation from the pharynx, larynx, thorax and abdomen; it also innervates taste buds in the epiglottis.

Identifier: GO:0021644
Parent terms: is a cranial nerve morphogenesis; part of vagus nerve development
Aspect: biological process
Evidence codes: ISS sequence or structural similarity

Genes annotated directly (1):
- TBX1 (T-box transcription factor 1): involved in, ISS
